# cranioectodermal dysplasia

Organism: Caenorhabditis elegans
Source: Alliance of Genome Resources disease annotations
Evidence codes: IEA electronic annotation

A syndrome that is characterized by characterized by sagittal craniosynostosis and facial, ectodermal, and skeletal anomalies.

Associated genes (3):
- sec-12 (WD_REPEATS_REGION domain-containing protein): implicated via orthology, IEA based on SEC12 (Sce)
- dyf-5 (Serine/threonine-protein kinase dyf-5): implicated via orthology, IEA based on CILK1 (Hsa)
- che-11 (WD_REPEATS_REGION domain-containing protein): implicated via orthology, IEA based on IFT140 (Hsa)

Further genes annotated to more specific terms (3):
daf-10, dyf-2, ifta-1

Identifier: DOID:0050577
Synonyms: Levin syndrome; Sensenbrenner syndrome
Parent terms: is a autosomal recessive disease; is a ectodermal dysplasia; is a craniosynostosis
Child terms with annotated genes: cranioectodermal dysplasia 1 (1); cranioectodermal dysplasia 2 (1); cranioectodermal dysplasia 4 (1)
